# tRNA (guanine(46)-N7)-methyltransferase activity

Organism: Macaca mulatta
Source: Gene Ontology annotations
Aspect: molecular function
Evidence codes: IBA biological aspect of ancestor; IEA electronic annotation

Catalysis of the reaction: guanosine46 in tRNA + S-adenosyl-L-methionine = N7-methylguanosine46 in tRNA + S-adenosyl-L-homocysteine.

Genes annotated directly (1):
- METTL1 (methyltransferase 1, tRNA methylguanosine): enables, IEA; IBA

Identifier: GO:0008176
Synonyms: tRNA (guanine(46)-N7-)-methyltransferase activity; tRNA (guanosine(46)-N(7))-methyltransferase activity; tRNA (guanosine(46)-N7)-methyltransferase activity; tRNA (guanosine(46)-N7-)-methyltransferase activity
Parent terms: is a tRNA (guanine) methyltransferase activity
